increased RNA level during vegetative growth
Schizosaccharomyces pombe, PomBase single-locus phenotype annotations

A cell phenotype observed in the vegetative growth phase of the life cycle in which the amount of RNA measured in a cell is higher than normal. Total RNA or a specific RNA, such as the mRNA transcribed from a gene of interest, may be affected.

Identifier: FYPO:0000825
Synonyms: increased cellular RNA level during vegetative growth; increased transcript level during vegetative growth
Parent terms: is a altered RNA level during vegetative growth; is a increased level of substance in cell during vegetative growth; is a increased RNA level
Child terms with annotated genes: increased nuclear RNA level during vegetative growth (20); increased RNA level during cellular response to adenine starvation (3); increased RNA level during cellular response to thiamine (1); increased RNA level during cellular response to oxidative stress (1); increased RNA level during cellular response to endoplasmic reticulum stress (4); increased RNA level during cellular response to zinc ion starvation (8); increased RNA level during cellular response to rapamycin (2); increased RNA level during cellular response to purvalanol A (1); increased pre-mRNA level (94); increased lariat intron level (1); increased RNA level during cellular response to iron ion starvation (5); increased level of nitrogen starvation gene mRNA during vegetative growth (9); increased level of meiotic gene mRNA during vegetative growth (33); increased level of mitochondrial polycistronic RNA precursors (4); increased level of stress responsive gene mRNA during vegetative growth (18); increased level of amino acid metabolism gene mRNA during vegetative growth (7); increased RNA level during cellular response to methyl methanesulfonate (2); increased mRNA-derived small RNA level (1); increased mitochondrial RNA level (7); increased repeat element RNA level (18); increased snoRNA primary transcript level (5); increased RNA level during cellular response to hydroxyurea (1); increased level of pyrimidine salvage gene mRNA during vegetative growth (1); increased level of transport gene mRNA during vegetative growth (14); increased RNA level during cellular response to hydrogen peroxide (6); increased RNA level during cellular response to copper ion (1); increased RNA level during cellular response to menadione (1); increased level of generation of precursor metabolites and energy gene mRNA during vegetative growth (1); increased RNA level during mitotic G1 phase (1); increased level of heat shock gene mRNA during vegetative growth (1); increased level of glucose-repressed gene mRNA during vegetative growth (5); increased RNA level during cellular response to zinc ion (3); increased level of cell cycle regulated gene mRNA during vegetative growth (6); increased level of iron assimilation gene mRNA during vegetative growth (6); increased level of cell surface glycoprotein gene mRNA during vegetative growth (5); increased subtelomeric heterochromatin RNA level (43); increased level of pheromone response gene mRNA during vegetative growth (1); increased level of mating gene mRNA during vegetative growth (2); increased RNA level during cellular response to phosphate starvation (3); increased level of histone gene mRNA during vegetative growth (3); increased RNA level during mitosis (1); increased RNA level during mitotic G2 phase (1); increased level of flocculin gene mRNA during vegetative growth (4); increased level of cell wall organization gene mRNA during vegetative growth (4); increased level of carbohydrate metabolism gene mRNA during vegetative growth (1); increased total RNA level during vegetative growth (1); increased RNA level during cellular response to sulfur starvation (1); increased RNA level during cellular response to leucine starvation (1); increased euchromatin-derived RNA level (1); increased level of phosphate starvation gene mRNA during vegetative growth (4); increased ncRNA level during vegetative growth (137)

Genes whose perturbation gives this phenotype (218):
- aal1: aal1delta (deletion, quantitative PCR) PMID:39358553
- ace2: ace2+ (wild_type, Overexpression, transcript expression level) PMID:15689498
- ada2: ada2delta (deletion, Northern assay) PMID:19056896
- adh1: adh1delta (deletion, transcript expression level) PMID:15040954
- ado1: ado1delta (deletion, transcript expression level) PMID:21169418
- ago1: ago1delta (deletion, transcript expression level) PMID:23151475; ago1delta (deletion, transcript expression level) PMID:21151114
- alg6: alg6delta (deletion, Northern assay) PMID:9813085
- amo1: amo1delta (deletion, expression microarray) PMID:25375137
- aps1: aps1delta (deletion, transcript expression level) PMID:21169418
- aru1: aru1delta (deletion, transcript expression level) PMID:20435771
- asp1: asp1(1-385) (partial_amino_acid_deletion, Not assayed or wild type, transcript expression level) PMID:38133430; asp1(1-492) (partial_amino_acid_deletion, Not assayed or wild type, transcript expression level) PMID:38133430
- atb2: atb2+ (wild_type, Overexpression, transcript expression level) PMID:3785193
- atf1: atf1+ (wild_type, Overexpression, quantitative PCR) PMID:24728197; atf1delta (deletion, Northern assay) PMID:9585505; atf1delta (deletion, transcript expression level) PMID:8557039
- bhd1: bhd1delta (deletion, Northern assay) PMID:17556368; bhd1-H352R (amino_acid_mutation, Not assayed or wild type, Northern assay) PMID:17556368
- byr2: byr2-deltaN(1-339) (partial_amino_acid_deletion, Overexpression, transcript expression level) PMID:15713656
- cbf11: cbf11(DBM) (amino_acid_mutation, Not assayed or wild type, transcript expression level) PMID:38780300; cbf11(DBM) (amino_acid_mutation, Not assayed or wild type, quantitative PCR) PMID:38482739; cbf11delta (deletion, quantitative PCR) PMID:38482739
- cdc10: cdc10-C4 (partial_amino_acid_deletion, Not assayed or wild type, transcript expression level) PMID:15302827; cdc10-C4 (partial_amino_acid_deletion, Not assayed or wild type, transcript expression level) PMID:12898217; cdc10-C4 (partial_amino_acid_deletion, gel electrophoresis) PMID:12871901; 2 more
- cdc17: cdc17-K42 (amino_acid_mutation, Not assayed or wild type, transcript expression level) PMID:9154834
- cdk11: cdk11delta (deletion, transcript expression level) PMID:23122962
- cds1: cds1delta (deletion, quantitative PCR) PMID:26912660
- chp1: chp1delta (deletion, transcript expression level) PMID:16428807
- chp2: chp2delta (deletion, transcript expression level) PMID:24493644
- cid12: cid12delta (deletion, Northern assay) PMID:22139915
- cid14: cid14delta (deletion, transcript expression level) PMID:16478992; cid14delta (deletion, gel electrophoresis) PMID:40185772; cid14delta (deletion, Northern assay) PMID:22139915
- cip2: cip2delta (deletion, expression microarray) PMID:25375137
- clc1: git9-232 (partial_amino_acid_deletion, Not assayed or wild type, transcript expression level) PMID:2157626
- clp1 (Cdc14 family protein phosphatase Clp1): clp1delta (deletion, transcript expression level) PMID:38415071; clp1-C286S (amino_acid_mutation, Not assayed or wild type, transcript expression level) PMID:38415071
- clr1: clr1delta (deletion, transcript expression level) PMID:29618061
- clr2: clr2delta (deletion, transcript expression level) PMID:29618061
- clr3: clr3delta (deletion, transcript expression level) PMID:29618061
- clr4: clr4delta (deletion, transcript expression level) PMID:21151114; clr4delta (deletion, transcript expression level) PMID:16428807
- cpn1: cpn1delta (deletion, transcript expression level) PMID:40063661
- crm1: bar1- (unknown, Not assayed or wild type, Northern assay) PMID:7646493; crm1-119 (unknown, Northern assay) PMID:9585505; crm1-809 (amino_acid_mutation, Northern assay) PMID:1448080; 1 more
- csk1: csk1delta (deletion, transcript expression level) PMID:21169418
- csx1 (RNA-binding protein Csx1): csx1delta (deletion, expression microarray) PMID:25375137
- ctf1: ctf1delta (deletion, expression microarray) PMID:25375137
- ctr4: ctr4delta (deletion, transcript expression level) PMID:11274192
- cuf1: cuf1delta (deletion, transcript expression level) PMID:10593913
- cut6: cut6-promoter-mutant (nucleotide_mutation, Knockdown, transcript expression level) PMID:38780300
- cwf10: cwf10-1 (amino_acid_mutation, Not assayed or wild type, transcript expression level) PMID:42420319
- cyr1: cyr1delta (deletion, transcript expression level) PMID:9535817; cyr1delta (deletion, transcript expression level) PMID:9372444; cyr1delta (deletion, transcript expression level) PMID:1657709; 1 more
- dbp2: dbp2-i2delta (partial_nucleotide_deletion, Not assayed or wild type, transcript expression level) PMID:26670050
- dcr1: dcr1delta (deletion, transcript expression level) PMID:25543137; dcr1delta (deletion, transcript expression level) PMID:21151114; dcr1delta (deletion, transcript expression level) PMID:15947136; 2 more
- dis3: dis3-54 (amino_acid_mutation, Not assayed or wild type, transcript expression level) PMID:16478992
- dps1 (decaprenyl diphosphate synthase subunit Dps1): dps1delta (deletion, transcript expression level) PMID:14695938
- dri1: dri1delta (deletion, expression microarray) PMID:25375137
- duf89: duf89delta (deletion, transcript expression level) PMID:36882296; duf89delta (deletion, gel electrophoresis) PMID:36882296; duf89delta (deletion, transcript expression level) PMID:21169418
- ecl1: ecl1+ (wild_type, Overexpression, transcript expression level) PMID:22212525; ecl1+ (wild_type, Overexpression, transcript expression level) PMID:18422613
- ecl2: ecl2+ (wild_type, Overexpression, transcript expression level) PMID:22212525
- ecl3: ecl3+ (wild_type, Overexpression, transcript expression level) PMID:22212525
- erd2: erd2delta (deletion, quantitative PCR) PMID:38360270
- erh1: erh1delta (deletion, transcript expression level) PMID:29424342
- eri1 (double-strand siRNA ribonuclease Eri1): eri1delta (deletion, expression microarray) PMID:25375137
- exo2: exo2delta (deletion, transcript expression level) PMID:23503588
- fep1: fep1-C70A,C76A,C85A,C88A (amino_acid_mutation, Not assayed or wild type, transcript expression level) PMID:15866870; fep1-5-59 (partial_amino_acid_deletion, Not assayed or wild type, transcript expression level) PMID:15866870; fep1-R184A,R185A,D186A,E187A (amino_acid_mutation, Not assayed or wild type, transcript expression level) PMID:15866870; 19 more
- fkh2: fkh2delta (deletion, transcript expression level) PMID:25908789
- fxn1: fxn1+ (wild_type, Overexpression, transcript expression level) PMID:24997422; fxn1delta (deletion, transcript expression level) PMID:23115244
- gaf1 (DNA-binding transcription factor, nutrient sensing, zf-GATA-type Gaf1): gaf1delta (deletion, transcript expression level) PMID:22900017
- gar2: gar2delta (deletion, expression microarray) PMID:25375137
- gcn5: gcn5delta (deletion, Northern assay) PMID:19056896
- gcs1: gcs1delta (deletion, transcript expression level) PMID:18223116
- ght5: ght5delta (deletion, cell growth assay) PMID:35781263
- git1: git1-1 (nucleotide_insertion, Not assayed or wild type, transcript expression level) PMID:2157626
- git3: git3delta (deletion, reporter gene assay) PMID:19266076; git3delta (deletion, quantitative PCR) PMID:19266076
- git5: git5-75 (unknown, Not assayed or wild type, transcript expression level) PMID:2157626
- git7: git7-235 (amino_acid_mutation, Not assayed or wild type, transcript expression level) PMID:2157626
- gpa2: gpa2-R176H (amino_acid_mutation, Not assayed or wild type, quantitative PCR) PMID:19266076; git8-60 (amino_acid_mutation, Not assayed or wild type, transcript expression level) PMID:2157626
- grx4 (CIA machinery monothiol glutaredoxin Grx4): grx4+ (wild_type, Overexpression, transcript expression level) PMID:21531205
- gsf1: gsf1delta (deletion, transcript expression level) PMID:23311928; gsf1- (unknown, Not assayed or wild type, transcript expression level) PMID:22180499
- gtr1: gtr1delta (deletion, quantitative PCR) PMID:26689777; gtr1delta (deletion, transcript expression level) PMID:27227887
- gtr2: gtr2delta (deletion, quantitative PCR) PMID:26689777; gtr2delta (deletion, transcript expression level) PMID:27227887
- hba1 (Ran GTPase-binding protein Hba1): hba1+ (wild_type, Overexpression, Northern assay) PMID:12896976; hba1delta (deletion, transcript expression level) PMID:22344694; hba1delta (deletion, transcript expression level) PMID:12896976
- hhp2: hhp2delta (deletion, transcript expression level) PMID:24327658
- hip1: hip1delta (deletion, transcript expression level) PMID:16428807
- hip3: hip3delta (deletion, transcript expression level) PMID:16428807
- hos2: hos2delta (deletion, quantitative PCR) PMID:27538348
- hsf1: hsf1+ (wild_type, Overexpression, transcript expression level) PMID:21072667
- hsp90: git10-201 (amino_acid_mutation, Not assayed or wild type, transcript expression level) PMID:2157626
- htb1: htb1-D67Q (amino_acid_mutation, Not assayed or wild type, quantitative PCR) PMID:40402811; htb1-G52A (amino_acid_mutation, Not assayed or wild type, quantitative PCR) PMID:40402811; htb1-P102A (amino_acid_mutation, Not assayed or wild type, quantitative PCR) PMID:40402811; 2 more
- int6: int6+ (wild_type, Overexpression, transcript expression level) PMID:11071922
- isp7: isp7delta (deletion, transcript expression level) PMID:24344203
- kcs1: kcs1-E834K (amino_acid_mutation, Not assayed or wild type, transcript expression level) PMID:38133430; kcs1-R332T (amino_acid_mutation, Not assayed or wild type, transcript expression level) PMID:38133430; kcs1-L338R (amino_acid_mutation, Not assayed or wild type, transcript expression level) PMID:38133430
- lam2: lam2delta (deletion, quantitative PCR) PMID:26689777; lam2delta (deletion, transcript expression level) PMID:27227887
- lkh1: lkh1delta (deletion, transcript expression level) PMID:22180499
- loz1: loz1delta (deletion, transcript expression level) PMID:24003116; loz1-1 (amino_acid_mutation, Not assayed or wild type, transcript expression level) PMID:24003116
- lsd1: lsd1delta (deletion, cell growth assay) PMID:18957202
- lsk1: lsk1delta (deletion, transcript expression level) PMID:22912768
- mae2: mae2-URS2 (nucleotide_insertion_and_mutation, Not assayed or wild type, transcript expression level) PMID:10187772; mae2-URS3 (nucleotide_mutation, Not assayed or wild type, transcript expression level) PMID:10187772; mae2-URS1 (nucleotide_mutation, Not assayed or wild type, transcript expression level) PMID:10187772
- man1: man1delta (deletion, transcript expression level) PMID:23151475
- mas5: mas5delta (deletion, quantitative PCR) PMID:33225241
- mbx2: mbx2+ (wild_type, Overexpression, transcript expression level) PMID:22180499
- med13: med13delta (deletion, transcript expression level) PMID:12738880
- mei3: mei3+ (wild_type, Overexpression, transcript expression level) PMID:11739793
- mei4: mei4+ (wild_type, Overexpression, transcript expression level) PMID:9528784; mei4+ (wild_type, Overexpression, transcript expression level) PMID:11405625
- meu29: meu29delta (deletion, transcript expression level) PMID:23173672
- mga2: mga2delta (deletion, transcript expression level) PMID:38780300
- mit1: mit1delta (deletion, expression microarray) PMID:20118936; mit1delta (deletion, transcript expression level) PMID:29618061
- mks1: mks1delta (deletion, transcript expression level) PMID:38269097
- mmi1: mmi1delta (deletion, transcript expression level) PMID:25428589; mmi1-ts3 (unknown, Not assayed or wild type, quantitative PCR) PMID:29424342
- mpg2 (mannose-1-phosphate guanyltransferase): mpg2delta (deletion, transcript expression level) PMID:22416758
- mpr1: mpr1delta (deletion, transcript expression level) PMID:10749922
- mtf1: mtf1+ (wild_type, Overexpression, transcript expression level) PMID:21138961; mtf1+ (wild_type, Overexpression, quantitative PCR) PMID:21357609
- mtl1: mtl1-1 (amino_acid_mutation, Not assayed or wild type, transcript expression level) PMID:24210919
- nab2: nab2+ (wild_type, Overexpression, transcript expression level) PMID:24081329
- nc-pho1: prt-1delta (partial_nucleotide_deletion, Not assayed or wild type, transcript expression level) PMID:29618061; nc-pho1(pro2delta-6--240) (partial_nucleotide_deletion, Not assayed or wild type, transcript expression level) PMID:24493644; prt-2delta (partial_nucleotide_deletion, Not assayed or wild type, transcript expression level) PMID:29618061; 1 more
- nc-tgp1 (ncRNA): nc-tgp1::ura4+ (disruption, Not assayed or wild type, cell growth assay) PMID:25428589
- ngg1: ngg1delta (deletion, Northern assay) PMID:19056896
- npp106: npp106delta (deletion, transcript expression level) PMID:23658229
- npr2: npr2delta (deletion, transcript expression level) PMID:27227887; npr2delta (deletion, transcript expression level) PMID:23934889; npr2::kanMX4 (disruption, Null, quantitative PCR) PMID:26689777; 1 more
- npr3: npr3delta (deletion, quantitative PCR) PMID:26689777; npr3delta (deletion, transcript expression level) PMID:27227887
- nrd1 (RNA-binding protein Nrd1): nrd1delta (deletion, expression microarray) PMID:25375137; nrd1+ (wild_type, Overexpression, transcript expression level) PMID:19279143
- nrl1: nrl1-S86A,S112A,S122A,S131A (amino_acid_mutation, Not assayed or wild type, quantitative PCR) PMID:34209806; nrl1-S86A,S112A,S122A,S131A,S970A (amino_acid_mutation, Not assayed or wild type, quantitative PCR) PMID:34209806; nrl1delta (deletion, quantitative PCR) PMID:34209806; 2 more
- nrm1: nrm1delta (deletion, quantitative PCR) PMID:30635289; nrm1delta (deletion, transcript expression level) PMID:25533348
- nts1: nts1delta (deletion, quantitative PCR) PMID:40520116
- nup120: nup120delta (deletion, transcript expression level) PMID:23658229
- nup211: nup211-1435* (partial_amino_acid_deletion, Not assayed or wild type, transcript expression level) PMID:41974504
- obr1: obr1delta (deletion, transcript expression level) PMID:12511578; obr1+ (wild_type, Overexpression, transcript expression level) PMID:12511578
- ofd1: ofd1delta (deletion, Northern assay) PMID:22017871; ofd1delta (deletion, transcript expression level) PMID:22017871
- pab1: pab1delta (deletion, transcript expression level) PMID:23173672
- pab2: pab2delta (deletion, expression microarray) PMID:25375137; pab2::ura4+ (disruption, Null, transcript expression level) PMID:24081329
- pan3: pan3delta (deletion, expression microarray) PMID:25375137
- pap1 (DNA-binding transcription factor, oxidative stress-responsive Pap1/Caf3): pap1delta (deletion, quantitative PCR) PMID:22840777; pap1+ (wild_type, Overexpression, Northern assay) PMID:1448080; pap1+ (wild_type, Overexpression, transcript expression level) PMID:7929079; 5 more
- pat1: pat1-114 (amino_acid_mutation, Not assayed or wild type, transcript expression level) PMID:22558440
- phb2: phb2delta (deletion, transcript expression level) PMID:30181366; phb2+ (wild_type, Overexpression, transcript expression level) PMID:30181366
- pho1 (extracellular acid phosphatase Pho1): pho1-ncRNAdelta (partial_nucleotide_deletion, Not assayed or wild type, transcript expression level) PMID:24210919
- php4: php4delta (deletion, transcript expression level) PMID:23115244; php4delta (deletion, quantitative PCR) PMID:38272226
- pka1: pka1delta (deletion, transcript expression level) PMID:8552099; pka1delta (deletion, transcript expression level) PMID:31030285; pka1delta (deletion, transcript expression level) PMID:9372444; 7 more
- pla1: pla1-ts37 (unknown, Not assayed or wild type, transcript expression level) PMID:23151475
- plo1: plo1-DHK625AAA (amino_acid_mutation, Overexpression, transcript expression level) PMID:18057023; plo1+ (wild_type, Overexpression, transcript expression level) PMID:12411492; plo1+ (wild_type, Overexpression, transcript expression level) PMID:18057023
- pmc3: med27-S235A (amino_acid_mutation, Not assayed or wild type, transcript expression level) PMID:23122962
- pmc4: med4-S115A,S204A,S218A (amino_acid_mutation, Not assayed or wild type, transcript expression level) PMID:23122962
- pmk1 (MAP kinase Pmk1): pmk1delta (deletion, transcript expression level) PMID:19279143
- pob3: pob3delta (deletion, transcript expression level) PMID:17614284
- ppr10: ppr10::KanMX6 (disruption, Null, quantitative PCR) PMID:27886462
- ppr2: ppr2delta (deletion, transcript expression level) PMID:35657410
- prr1 (stress-responsive DNA-binding transcription factor Prr1): prr1-D418N (amino_acid_mutation, Not assayed or wild type, transcript expression level) PMID:12723602
- prt2: prt2delta-1 (partial_nucleotide_deletion, Null, transcript expression level) PMID:29414789; prt2delta-2 (partial_nucleotide_deletion, Null, transcript expression level) PMID:29414789
- puf1: puf1delta (deletion, expression microarray) PMID:25375137
- pyp1: pyp1delta (deletion, transcript expression level) PMID:24696293
- pzh1 (serine/threonine protein phosphatase Pzh1): pzh1delta (deletion, transcript expression level) PMID:9428701
- rad24: rad24delta (deletion, transcript expression level) PMID:10788621
- rad25: rad25delta (deletion, transcript expression level) PMID:10788621
- rae1: rae1-167 (unknown, Not assayed or wild type, transcript expression level) PMID:23658229
- ras1: ras1-val17 (amino_acid_mutation, Not assayed or wild type, transcript expression level) PMID:2300054
- rdp1: rdp1delta (deletion, transcript expression level) PMID:21151114
- reb1: reb1+ (wild_type, Overexpression, transcript expression level) PMID:21118960
- red1: red1delta (deletion, expression microarray) PMID:25375137; red1delta (deletion, transcript expression level) PMID:25428589; red1delta (deletion, transcript expression level) PMID:23658229; 2 more
- red5: red5-2 (amino_acid_mutation, Not assayed or wild type, transcript expression level) PMID:23658229; red5deltaC332-376 (partial_amino_acid_deletion, Not assayed or wild type, transcript expression level) PMID:23658229
- res1: res1-1-192 (partial_amino_acid_deletion, Overexpression, transcript expression level) PMID:7739540; res1+ (wild_type, Overexpression, transcript expression level) PMID:7739540; res1+ (wild_type, Overexpression, transcript expression level) PMID:9303312
- res2: res2delta (deletion, transcript expression level) PMID:11781565; res2delta (deletion, transcript expression level) PMID:9303312
- rgs1: rgs1delta (deletion, transcript expression level) PMID:11554925
- rhb1 (Rheb GTPase Rhb1): rhb1-D122A (amino_acid_mutation, Knockdown, transcript expression level) PMID:10835385
- rhp6: sng1- (nucleotide_mutation, Not assayed or wild type, transcript expression level) PMID:9710635; sng1-1 (unknown, Not assayed or wild type, transcript expression level) PMID:12511578
- rik1: rik1delta (deletion, transcript expression level) PMID:16428807
- rnc1: rnc1delta (deletion, expression microarray) PMID:25375137
- rpb1: rpb1-12xS2ACTD (unknown, Not assayed or wild type, transcript expression level) PMID:21931816
- rpb2 (DNA-directed RNA polymerase II subunit Rpb2): rpb2-m203 (amino_acid_mutation, Not assayed or wild type, transcript expression level) PMID:15947136
- rpm1: rpm1delta (deletion, expression microarray) PMID:25375137
- rpn11: rpn11+ (wild_type, Overexpression, transcript expression level) PMID:7769002
- rps1002: rps1002delta (deletion, transcript expression level) PMID:33223513
- rps1601: rps1601delta (deletion, transcript expression level) PMID:33223513
- rps1802 (40S ribosomal protein uS13): rps1802delta (deletion, transcript expression level) PMID:33223513
- rps1901: rps1901delta (deletion, transcript expression level) PMID:33223513
- rps2201: rps2201delta (deletion, transcript expression level) PMID:26670050
- rps2202: rps2202-idelta (partial_nucleotide_deletion, Not assayed or wild type, transcript expression level) PMID:26670050
- rps2402: rps2402delta (deletion, transcript expression level) PMID:33223513
- rps2801: rps2801delta (deletion, transcript expression level) PMID:33223513
- rrp6: rrp6delta (deletion, transcript expression level) PMID:23151475; rrp6delta (deletion, transcript expression level) PMID:25428589; rrp6delta (deletion, gel electrophoresis) PMID:40185772; 4 more
- rsm1: rsm1delta (deletion, transcript expression level) PMID:41974504
- sap49 (U2 snRNP-associated RNA-binding protein Sap49): sap49-A175V (amino_acid_mutation, Not assayed or wild type, transcript expression level) PMID:41501458
- sce3: sce3+ (wild_type, Overexpression, transcript expression level) PMID:9254700
- sck1: sck1delta (deletion, transcript expression level) PMID:38269097
- scr1: scr1delta (deletion, quantitative PCR) PMID:25411338; scr1::ura4+ (disruption, Null, transcript expression level) PMID:9535817
- scw1: scw1delta (deletion, expression microarray) PMID:25375137
- seb1: seb1+ (wild_type, Knockdown, transcript expression level) PMID:29618061; seb1-1 (nucleotide_mutation, Not assayed or wild type, transcript expression level) PMID:29618061
- sec65: sec65delta (deletion, transcript expression level) PMID:23173672
- sen1: sen1delta (deletion, transcript expression level) PMID:22912768
- set1: set1delta (deletion, expression microarray) PMID:25375137; set1delta (deletion, transcript expression level) PMID:29618061
- sgf73: sgf73delta (deletion, transcript expression level) PMID:23173672
- sgo2: sgo2delta (deletion, quantitative PCR) PMID:40520116
- siw14: siw14delta (deletion, transcript expression level) PMID:37772819
- sla1: sla1+ (wild_type, Overexpression, transcript expression level) PMID:14745200; sla1deltaC229-298 (partial_amino_acid_deletion, Overexpression, transcript expression level) PMID:14745200
- slm9: slm9delta (deletion, transcript expression level) PMID:16428807
- spd2: spd2delta (deletion, transcript expression level) PMID:24652833
- SPOM_SPAC12B10.01C: hul6delta (deletion, transcript expression level) PMID:42489909
- SPOM_SPBC713.07C: SPBC713.07cdelta (deletion, transcript expression level) PMID:21169418
- SPOM_SPCC417.09C: sdr1delta (deletion, quantitative PCR) PMID:39105351
- spt6: spt6delta (deletion, expression microarray) PMID:25375137
- sqs1: sqs1delta (deletion, expression microarray) PMID:25375137
- srb8: srb8delta (deletion, transcript expression level) PMID:12738880
- sre1: sre1-N (partial_amino_acid_deletion, Overexpression, transcript expression level) PMID:18276645
- srp7: srp7-G160T (nucleotide_mutation, Not assayed or wild type, transcript expression level) PMID:2657742; srp7-G160C (nucleotide_mutation, Not assayed or wild type, transcript expression level) PMID:2657742; srp7-G159A,G160A (nucleotide_mutation, Not assayed or wild type, transcript expression level) PMID:2657742; 1 more
- ssa2: ssa2delta (deletion, transcript expression level) PMID:33225241
- ste11: ste11-CORE2 (nucleotide_mutation, Not assayed or wild type, transcript expression level) PMID:10982411; ste11+ (wild_type, Overexpression, transcript expression level) PMID:11554925; ste11+ (wild_type, Overexpression, transcript expression level) PMID:10835379
- sty1: sty1delta (deletion, transcript expression level) PMID:12063243; sty1delta (deletion, transcript expression level) PMID:9974219
- swi6: swi6delta (deletion, transcript expression level) PMID:24493644; swi6delta (deletion, transcript expression level) PMID:21151114; swi6delta (deletion, transcript expression level) PMID:16428807
- tcg1 (single-stranded telomeric-binding protein Tgc1): tcg1delta (deletion, expression microarray) PMID:25375137
- tgs1: tgs1-G154D (amino_acid_mutation, Not assayed or wild type, transcript expression level) PMID:42420319; tgs1delta (deletion, transcript expression level) PMID:42420319
- tma20: tma20delta (deletion, expression microarray) PMID:25375137
- tnr3: tnr3-10 (unknown, Northern assay) PMID:8675019; tnr3-5 (unknown, Not assayed or wild type, transcript expression level) PMID:1644306; tnr3-5 (unknown, Northern assay) PMID:7499352
- tor2: tor2-51 (unknown, Not assayed or wild type, transcript expression level) PMID:24344203; tor2-51 (unknown, Not assayed or wild type, transcript expression level) PMID:17046992; tor2-ts6 (amino_acid_mutation, Not assayed or wild type, transcript expression level) PMID:23813957; 2 more
- trr1: trr1delta (deletion, transcript expression level) PMID:22344694
- trx1: trx1delta (deletion, transcript expression level) PMID:18758731
- tsc1: tsc1delta (deletion, transcript expression level) PMID:16115814
- tsc2: tsc2delta (deletion, transcript expression level) PMID:16115814; tsc2delta (deletion, transcript expression level) PMID:23934889
- ubp8: ubp8delta (deletion, quantitative PCR) PMID:40402811
- upf1: upf1delta (deletion, transcript expression level) PMID:16914721; upf1delta (deletion, transcript expression level) PMID:41501458
- usp102: usp102delta (deletion, expression microarray) PMID:25375137
- vip1: vip1delta (deletion, expression microarray) PMID:25375137
- vtc2: vtc2delta (deletion, quantitative PCR) PMID:36820394
- vtc4: vtc4delta (deletion, quantitative PCR) PMID:36820394; vtc4delta (deletion, transcript expression level) PMID:36820394; vtc4-R262A,R264A (amino_acid_mutation, Not assayed or wild type, quantitative PCR) PMID:36820394
- wbp4: wbp4delta (deletion, expression microarray) PMID:25375137
- wdr70: wdr70delta (deletion, transcript expression level) PMID:27098497
- wee1: wee1-50 (amino_acid_mutation, Not assayed or wild type, transcript expression level) PMID:9135083
- wis1: wis1-DD (amino_acid_mutation, Not assayed or wild type, cell growth assay) PMID:15870269; wis1-DD (amino_acid_mutation, Not assayed or wild type, transcript expression level) PMID:10749922; wis1+ (wild_type, Overexpression, transcript expression level) PMID:10749922; 1 more
- yox1: yox1delta (deletion, quantitative PCR) PMID:30635289
- zfs1: zfs1delta (deletion, expression microarray) PMID:25375137; zfs1delta (deletion, transcript expression level) PMID:22907753; zfs1delta (deletion, transcript expression level) PMID:18042546; 2 more
- zrt1: zrt1delta (deletion, transcript expression level) PMID:18203864; zrt1-W141->stop (partial_amino_acid_deletion, Not assayed or wild type, transcript expression level) PMID:18203864

Further genes annotated to more specific terms (252):
aar2, abo1, ade1, ade4, ade6, adh1AS, alm1, alp13, ams2, ani1, ani2, asf1, ash2, atf21, atf31, atg13, bag101, bfr1, bub1, but1, caf1, cay1, cbf12, cbp1, ccr4,
cdc20, cdc28, cid16, clg1, clr5, clr6, cnt5, cnx1, cph1, crb3, csi1, csn1, csn2, ctr1, cul4, cut1, cwf14, cwf18, cwf19, cwf2, dbl2, dbr1, ddb1, dhp1, dre4,
dsh1, dss1, eca39, elf1, epe1, ers1, est1, fal1, fft3, fhl1, fil1, ftm6, gad8, git11, gle1, gpl1, gpt1, grc3, grn1, hht3, hip4, hrd3, hri2, hrp1, hrp3,
hst2, hst4, hub1, ies2, ifh1, imp1, ipi1, ire1, iss1, iss10, iss9, iws1, kap113, las1, lem2, lid2, lon1, lsd2, lsg1, maf1, mamRNA, mdn1, med20, mei2, mep33,
mid1, mlo3, mot2, mpn1, mrh5, mrp1, mss116, mtf2, mtr4, mug165, mug42, ncRNA.1343, nht1, nuc1, nup132, nup155, nup37, nup85, nup97, nur1, nxt3, ogm4, pac1, pdc2, pds5,
pet127, pfh1, pht1, phx1, pim1, pir2, png2, pof3, pof4, pol1, poz1, ppa1, ppa2, pph3, ppm1, ppn1, ppr3, ppr4, ppr6, prp1, prp10, prp11, prp12, prp16, prp2,
prp3, prp31, prp39, prp4, prp5, pst1, pst2, ptr1, pwi1, rad51, raf1, raf2, rap1, rhn1, rix1, rmn1, rmp1, rna15, rnh201, rpa49, rpb9, rpl2102, rpl3002, rpl4301, rpm2,
rpo41, rpt4, rrp1, rrp41, rtt109, ryh1, sad1, saf1, saf2, saf3, saf5, sal3, sdc1, sde2, sdj1, sdu1, sep1, set2, sir2, ski2, slu7, smd3, smn1, snf22, snf5,
snp27, snR107, snu4, snu66, sod1, spf1, spf31, SPOM_SPAC18G6.13, SPOM_SPBC2A9.02, SPOM_SPNCRNA.1669, spt16, sre2, srp1, ssu72, stc1, ste20, swc2, swd1, swd2, swd22, swd3, swi3, tas3, taz1, tfx1,
tit1, toc1, toe1, toe2, toe3, top1, tor1, trm82, trs130, trz1, trz2, tsn1, txl1, uaf2, uap56, uba1, ubr1, uri1, utp24, vps71, wdr83, xap5, yaf9, yta12, zhf1,
zip1, zip2
